Organism: Schizosaccharomyces pombe
Source: Gene Ontology annotations
Aspect: cellular component
Evidence codes: EXP inferred from experiment; IC inferred by curator; ISO sequence orthology; NAS non-traceable author statement; TAS traceable author statement

Genes annotated directly (7):
- atp1 (F1F0 ATP synthase subunit alpha): is active in, NAS
- atp10 (F1-F0 ATPase assembly protein): is active in, TAS PMID:17135288
- cox10 (protoheme IX farnesyltransferase): is active in, ISO
- icp55 (peptidase Icp55): is active in, TAS PMID:22495024
- mmc1 (protein Mmc1): is active in, EXP PMID:38692277
- mrx11 (uncharacterized protein): is active in, NAS
- mss51 (splicing suppressor Mss51): is active in, TAS PMID:19858289

Genes annotated directly: is active in, IC (25):
atp14, atp15, atp16, atp17, atp18, atp19, atp2, atp20, atp25, atp3, atp4, atp5, atp6, atp7, atp8, atp9, coa2, cox24, hem14, hem15, mdm28, osm1, sdh1, sdh2, tim11

Further genes annotated to more specific terms (4):
coq7 coq8 pet117 ppr4

GO term: matrix side of mitochondrial inner membrane
The leaflet of a mitochondrial inner membrane that faces the matrix, including any protein embedded in, attached to, or peripherally associated with it.
Identifier: GO:0099617
Parent terms: is a lumenal side of membrane; part of mitochondrial inner membrane
Child terms with annotated genes: extrinsic component of matrix side of mitochondrial inner membrane (4)
